Organism: Homo sapiens
Source: Enrichr library Virus-Host PPI P-HIPSTer 2020
Set type: human proteins that interact, or are predicted to interact, with a virus or viral protein
Resource: http://phipster.org/

Genes (10):
SRC EP300 HSPA4 HSPA8 BRD4 BRD3 STAT3 GRB2 STAT1 HSPA5

Set: Variola virus hypothetical protein (gene: J6R)
